Organism: Macaca mulatta
Source: Gene Ontology annotations
Aspect: molecular function
Evidence codes: IBA biological aspect of ancestor; IEA electronic annotation; ISS sequence or structural similarity

Genes annotated directly (9):
- CDK5RAP2 (CDK5 regulatory subunit associated protein 2): enables, IBA; IEA
- TUBGCP6 (tubulin gamma complex component 6): enables, IBA; IEA
- TUBGCP5 (tubulin gamma complex component 5): enables, IEA; IBA
- TUBGCP2 (tubulin gamma complex component 2): enables, IBA; IEA
- KIR2DS4 (killer cell immunoglobulin like receptor, two Ig domains and short cytoplasmic tail 4): enables, ISS
- TUBGCP3 (tubulin gamma complex component 3): enables, IEA; IBA
- TUBGCP4 (tubulin gamma complex component 4): enables, IEA; IBA
- NEDD1: enables, IBA
- BLOC1S2 (biogenesis of lysosomal organelles complex 1 subunit 2): enables, IBA

Genes annotated directly: enables, IEA (17):
- B9D2 (B9 domain containing 2)
- BRCA2 (BRCA2 DNA repair associated)
- BRSK1 (BR serine/threonine kinase 1)
- CEP57 (centrosomal protein 57)
- CEP57L1 (centrosomal protein 57 like 1)
- CEP70 (centrosomal protein 70)
- CIMAP3 (ciliary microtubule associated protein 3)
- CPAP (centrosome assembly and centriole elongation protein)
- DDX3X (DEAD-box helicase 3 X-linked)
- DIXDC1 (DIX domain containing 1)
- FEZ1 (fasciculation and elongation protein zeta 1)
- GIT1 (GIT ArfGAP 1)
- MARK4 (microtubule affinity regulating kinase 4)
- NDN (necdin, MAGE family member)
- NDRG1 (N-myc downstream regulated 1)
- PAK1 (p21 (RAC1) activated kinase 1)
- RACGAP1 (Rac GTPase activating protein 1)

GO term: gamma-tubulin binding
Binding to the microtubule constituent protein gamma-tubulin.
Identifier: GO:0043015
Synonyms: gamma tubulin binding
Parent terms: is a tubulin binding
